ATP11C (Homo sapiens): relations recorded in MSigDB transcription factor motif sets

ATP11C has its expression controlled by IRF8; JUN; NF1; STAT5A; STAT5B; VSX1.